Kinase: ERN2 (endoplasmic reticulum to nucleus signaling 2)
Species: Homo sapiens
Database: KEA3, prePPI library
Content: binding partners predicted by PrePPI

Interacting proteins (646):
AAK1, ABL1, ABL2, ACTN1, ACVR1B, ACVR1C, ACVR2B, ADCK1, AGAP1, AKAP17A, AKT1, AKT2, AKT3, ALK, ALX3, AMHR2, ANKK1, ANKRD37, ANKS4B, APC, APLP1, APP, ARAF, ARHGAP23, ARHGAP4,
ARHGEF16, ARHGEF18, ARHGEF19, ARHGEF2, ARHGEF37, ARRB2, ASB14, ASZ1, ATM, AURKA, AURKC, BAIAP2L2, BARD1, BARX2, BCAR1, BCL3, BLK, BMPR1B, BMX, BOP1, BRAF, BRCA1, BRF1, BRSK1, BTK,
BTRC, BUB1, CABLES1, CABLES2, CACNB1, CACNB3, CACTIN, CALR, CAMK1, CAMK1D, CAMK2A, CAMK2B, CAMK2D, CAMK2G, CAMK4, CAMKK1, CAMKK2, CAMKV, CASP10, CASP3, CASP8, CBLC, CCNA1, CCNA2, CCNB1,
CCND1, CCND2, CCND3, CCNE1, CCNF, CCNG1, CCNG2, CCNK, CCNP, CCNT1, CCNY, CD8B, CDC16, CDC42BPA, CDC42BPB, CDC42BPG, CDK1, CDK10, CDK11A, CDK11B, CDK13, CDK14, CDK15, CDK18, CDK2,
CDK3, CDK4, CDK5, CDK5R1, CDK5R2, CDK6, CDK7, CDK9, CDKL2, CDKL4, CDKN1A, CDKN2A, CDKN2B, CDKN2C, CDKN2D, CDX4, CEACAM5, CELF3, CELF4, CELF5, CELF6, CHEK1, CHEK2, CHUK, CIDEC,
CIT, CLK2, CLK3, CLK4, CLTC, COBL, COQ8A, COX4I1, CPNE7, CREB3L1, CREBBP, CSK, CSNK1A1, CSNK1A1L, CSNK1D, CSNK1E, CSNK1G1, CSNK1G2, CSNK1G3, CSNK2A1, CSNK2A2, CSNK2A3, CTIF, CTNNB1, CUL1,
CUL2, CUL3, CUL4A, CUL5, DAPK1, DAPK2, DAPK3, DCAF13, DCLK1, DCLK2, DCP1B, DCPS, DDR1, DDX51, DEDD, DEDD2, DGKZ, DIPK1B, DIPK2A, DLG1, DMPK, DMWD, DOCK5, DRD3, DROSHA,
DST, DYRK1A, DYRK1B, DYRK2, DYRK3, EGFR, EIF2AK3, EIF4A3, ELAVL1, EP300, EPHA1, EPHA10, EPHA2, EPHA3, EPHA4, EPHA5, EPHA6, EPHA8, EPHB2, EPHB4, EPHB6, EPS8L1, ERBB2, ERBB3, ERBB4,
ERN1, ERN2, ESPN, ESR1, ETS1, EXOSC1, EXOSC10, EXOSC3, FBL, FBXW7, FEM1B, FEM1C, FES, FGD2, FGFR1, FGFR2, FGFR4, FNBP1, FRG1, FRK, FYB2, FYN, FZR1, GAK, GAR1,
GAS2L1, GAS2L2, GAS7, GNAL, GRK1, GRK2, GRK4, GRK5, GRK6, GRK7, GSK3A, GSK3B, GSPT1, GUCY2D, GUCY2F, HDAC1, HDAC2, HEPACAM, HGS, HIPK1, HIPK2, HIPK3, HIPK4, HMG20B, HMGB4,
HNRNPA2B1, HNRNPD, HNRNPH1, HNRNPM, HOXA13, HOXD3, HRAS, HSPA4, HUNK, IDUA, IGF1R, IKBKB, IKBKE, IKBKG, IKZF4, ILDR1, ILK, ING4, INSR, INSRR, IRAK1, IRAK4, IRS4, ISYNA1, ITK,
ITSN1, JAK1, JAK2, JAK3, KALRN, KAT2B, KIN, KIT, KSR1, KSR2, L3MBTL1, LATS1, LATS2, LCK, LIMK1, LIMK2, LIN28A, LIN28B, LMTK3, LSM1, LTK, LY6G6F, LYST, MACF1, MADD,
MAFF, MAK, MAP2K1, MAP2K2, MAP2K3, MAP2K6, MAP2K7, MAP3K10, MAP3K11, MAP3K13, MAP3K14, MAP3K19, MAP3K2, MAP3K20, MAP3K21, MAP3K3, MAP3K4, MAP3K5, MAP3K6, MAP3K7, MAP3K8, MAP4K1, MAP4K2, MAP4K3, MAP4K5,
MAPK1, MAPK11, MAPK12, MAPK14, MAPK15, MAPK3, MAPK4, MAPK6, MAPK8, MAPK8IP1, MAPK8IP3, MAPK9, MAPKAPK2, MAPKAPK5, MARK2, MARK3, MARK4, MAST1, MAST2, MAST3, MAST4, MATK, MCF2L, MDM2, MECOM,
MIA, MIA2, MINK1, MLH1, MOS, MOV10L1, MRE11, MUSK, MYC, MYLK, MYLK2, MYLK3, MYLK4, MYO16, MYO3A, NCBP1, NCBP2, NCOR2, NEBL, NEK10, NEK2, NEK3, NEK4, NEK5, NEK6,
NEK7, NEK8, NEK9, NFKBID, NIM1K, NKX2-6, NKX6-3, NLK, NOBOX, NOTCH1, NOTCH2, NPM1, NPR1, NR4A1, NRBP1, NRBP2, NYAP1, OBSCN, OTOR, PA2G4, PAK1, PAK2, PAK4, PAK5, PAK6,
PAN2, PAN3, PDCD11, PDGFRB, PDPK1, PDPK2P, PES1, PFKFB1, PHKG1, PHKG2, PHLDA3, PIM1, PIM3, PIWIL1, PKD1, PKDCC, PKIA, PKMYT1, PKN1, PKN3, PLEKHA6, PLEKHF1, PLEKHH3, PLEKHN1, PLK1,
PLK2, PLK3, PLK5, PLS3, PNCK, POP1, PPFIA2, PPFIA3, PPFIA4, PPP1R13B, PPP1R16A, PPP1R8, PPP2R1A, PPP2R5C, PPWD1, PRKAA1, PRKACA, PRKACB, PRKACG, PRKAR1B, PRKAR2A, PRKAR2B, PRKCA, PRKCB, PRKCD,
PRKCE, PRKCG, PRKCH, PRKCI, PRKCQ, PRKCZ, PRKD1, PRKD2, PRKD3, PRKX, PRKY, PRMT5, PRP4K, PRPF40A, PRPF40B, PSKH1, PSKH2, PSMD1, PSMD4, PTK2, PTK2B, PTK6, PTK7, PTPN11, PXK,
PYM1, RAC1, RAD23B, RAF1, RARA, RB1, RBFA, RBFOX1, RBM22, RBM27, RCC1, RCOR1, RET, RIOK3, RIPK1, RIPK3, RNASEL, RND2, RNPC3, RNPS1, ROCK1, ROCK2, ROR1, RPF1, RPL26,
RPL35A, RPL5, RPL7, RPS14, RPS15, RPS16, RPS17, RPS19, RPS24, RPS6, RPS6KA1, RPS6KA2, RPS6KA3, RPS6KA4, RPS6KA5, RPS6KA6, RPS6KB1, RPS6KB2, RPS6KC1, RPS6KL1, RRP1, RRP1B, RRP8, SART1, SBK2,
SCYL1, SCYL2, SCYL3, SF3A1, SFN, SFPQ, SGK1, SGK2, SGK3, SIK1, SIK3, SIRT1, SMAD3, SMARCA4, SMC3, SMG5, SMG6, SMG9, SMPD3, SNRK, SNRNP70, SNW1, SOCS1, SOS1, SOX2,
SPEG, SPTBN1, SQSTM1, SRC, SRMS, SRPK1, SRPK2, SSTR3, STAT1, STAT3, STAT5A, STAT5B, STK11, STK17A, STK17B, STK25, STK3, STK32A, STK32B, STK32C, STK33, STK38, STK4, SYVN1, TAOK1,
TAOK2, TAOK3, TARS1, TBL3, TCF3, TCF7L2, TEC, TERF1, TEX14, TFAP4, TGFBR1, TGFBR2, TLK1, TNK2, TP53, TP73, TRA2A, TRAF6, TRIB1, TRIB3, TRIO, TSC2, TSPAN15, TSSK1B, TSSK2,
TSSK3, TSSK4, TSSK6, TTBK1, TTBK2, TTK, TUBB4B, TUT4, UACA, UBD, UBR2, UHMK1, ULK1, ULK3, ULK4, UPF1, UPF2, USP39, UTP14A, UTP14C, UTP15, UTP18, UTP6, VARS1, VAV1,
VAV2, VAV3, VCP, VHL, VRK3, WBP11, WDR12, WDR36, WDR55, WDR83, WDTC1, WNK2, WNK3, YWHAB, YWHAE, YWHAG, YWHAH, YWHAQ, YWHAZ, ZFP36L2, ZHX3
